Disease: dystonia 35, childhood-onset
Species: Rattus norvegicus
Database: Rat Genome Database disease ontology annotations
Description: A dystonia characterized by the onset of a dystonic movement disorder in the first year of life that has material basis in compound heterozygous mutation in the SHQ1 gene on chromosome 3p13.
Identifier: DOID:0060955
Synonyms: DYT35
Parent terms: is a autosomal recessive disease; is a dystonia
Evidence codes: ISO sequence orthology

Genes annotated directly (1):
- Shq1 (SHQ1, H/ACA ribonucleoprotein assembly factor): ISO from OMIM; ISO from ClinVar PMID:25553844
